# positive regulation of bile acid secretion

Organism: Homo sapiens
Source: Gene Ontology annotations
Aspect: biological process
Evidence codes: IEA electronic annotation; ISS sequence or structural similarity

Any process that activates or increases the frequency, rate or extent of the controlled release of bile acid from a cell or a tissue.

Genes annotated directly (1):
- ABCB11 (ATP binding cassette subfamily B member 11): involved in, ISS; IEA

Identifier: GO:0120189
Parent terms: is a positive regulation of organic acid transport; is a positive regulation of secretion; is a regulation of bile acid secretion
Regulates: positively regulates bile acid secretion
